PMC9918458-41419 2023 5603 MOESM11 ESM.xlsx-S9-Supplementary Table S9 Nanostring Analysis On Trend UP S2 And S3 Genes
Homo sapiens, Enrichr library Rummagene signatures

Study: PMC9918458
Set type: gene sets mined from supplementary tables of open-access papers
Resource: https://rummagene.com/

Labelled up (38):
ADAM12, ANLN, ASPM, BCAT1, BUB1B, CCL20, CDKN3, CENPK, CEP55, COL11A1, COL1A2, COL5A1, CTHRC1, CXCL5, CXCL6, DLGAP5, E2F7, INHBA, MELK, MMP1, MMP12, NUSAP1, PBK, PLAUR, PMAIP1,
RRM2, SERPINE1, SPP1, SRPX2, TDO2, TGFBI, TMEM158, TNFAIP6, TOP2A, TRIP13, UBE2C, UHRF1, VCAN
